Organism: Homo sapiens
Source: ChEA3 tissue library, lymphatic
Content: genes co-expressed with the factor in samples of this tissue

Co-expressed genes (300):
MRFAP1L1, USPL1, METTL18, ARL14EP, DAZAP2, PCIF1, GOLGA7, STXBP3, ZNF134, IST1, ZNF354A, SEPSECS, TTC31, TPP2, ZSCAN21, ZKSCAN8, ZSCAN9, DUSP11, RTP4, TADA1, CNOT8, ANKRD49, VMA22, NOL8, MTMR8,
MBNL1, KLHL28, ZNF597, RIMOC1, ZNF830, ARHGEF6, FAM169A, GGNBP2, RAB8B, IL2RG, TMEM218, M6PR, ZNF222, UBLCP1, TMEM216, RNF4, GIT2, CD58, USP47, SAXO6, C14orf119, MYNN, SLU7, CNBP, PDE6D,
VPS36, HARS2, SWT1, RAPGEF6, CDADC1, AC013264.1, TRGV7, TES, GORAB, SF3A3P2, BLOC1S5, RBPJ, PEX12, SH3GL1P1, CBLB, CCDC28A, ARL6IP5, YWHAZ, GPR174, ARNT, STAP1, WDCP, LPXN, ARHGEF3, METTL14,
FDXACB1, ZNF671, CARD17P, FYTTD1, MYL12A, ANKRA2, SUMO1P3, KPNA1, TOR1A, POGLUT1, PSMD10, OARD1, FAM120B, PRH1, CLDND1, GNPDA2, TAPBP, HENMT1, APOL3, ZDHHC6, UPRT, SELPLG, SLC66A3, MAP3K7, RBM18,
DCAF5, CRACR2A, UBE2D3, TOMM20P2, MFSD8, THUMPD2, PTGDR, RNF146, PCID2, POC5, RP11-196I18.3, UNC50, MAPK1IP1L, MARS2, PPP2R3C, HPS3, PTPN22, MIS12, SACM1L, ZNF184, NMI, CBLL1, ARMC8, ZNF691, SNAP29,
RCHY1, SLFN12L, POLR3F, RBL2, FGFR1OP2, STK17B, STAT4, ZNF33A, ZHX1-C8orf76, SENP1, SMNDC1, ENTPD1, BMAL1, ASB8, SLC25A40, METTL4, RP11-615J4.4, BIN2, ZNF195, ZNF30, CTC-287O8.1, ABHD13, GPR68, RUNX2, SLF1,
EMBP1, TINF2, RP3-393P12.1, EIF5A2, SLC4A10, KBTBD4, KCTD7, IRF9, NRM, CCDC97, C1orf174, RBL1, LDAH, SLC35B3, HTATSF1, TSG101, METTL23, IKZF5, ZNF582, NLRC3, PMS2P5, MPZL3, POLE3, SLC25A35, RCBTB2,
SS18, CD96, ZKSCAN4, AP3M1, MYD88, CUZD1, ACP6, UBA3, LDHAL6CP, MTND4P35, RP5-864K19.6, POLR3C, NCOA2, OSBPL3, NCR3, MTND4P14, RCOR3, TRGV9, ZNF224, NPRL2, CDC42SE2, DUSP18, ZNF600, STK38, RP11-23J18.1,
DCAF1, TAF9B, HMGN4, ZNF501, MFF, CLP1, TIPE2, PSME2P2, TXK, PRUNE1, TRIM34, RP11-411B6.6, GSKIP, RAC2, ZBTB9, RNFT1, JAGN1, GIMAP7, RP4-756H11.5, PIM2, CCNDBP1, GIN1, DSTNP2, STK26, YBX1P4,
CKLF-CMTM1, PTPN7, CASP9, CEP83, NCOA7, LEKR1, RP11-295B17.6, RNF34, PIK3CD, RPA2, IFNL1, ZNF211, MITD1, TTC33, MAT2B, ZSCAN25, EYA3, ANKRD10, TRAF6, ACTBP1, SLC9A8, GPBP1, TDP1, ZFP3, GPR171,
DUSP12, MTND1P11, NGDN, TRAPPC11, RP11-452D12.1, PIGC, ATAD1, TNFSF10, KBTBD3, TGOLN2, DUSP10, C1GALT1, UBE3B, HSPE1-MOB4, BTN2A1, RETREG3, ATG5, FASTKD3, RP11-111K18.1, UBQLN2, NMRK1, TPT1P9, STAMBPL1, CD53, ZNF547,
FCF1P2, IDNK, AZI2, MIEF1, NDUFAF7, SPCS2P4, CACNB1, TMEM35B, GTF2B, LRRC37A13P, DAXX, LCMT1, RORC, MORC3, ORMDL1, RIOK3, TMEM126B, FBXO4, ZNF799, GIMAP2, CWC22, RTKN2, ZCCHC10, DCAF11, SUPT7L

Transcription factor: ZSCAN26 (zinc finger and SCAN domain containing 26)
